REACTOME_AMPLIFICATION_AND_PROPAGATION_OF_COAGULATION_CASCADE
Homo sapiens, MSigDB 2026.2.Hs, Reactome pathways

Amplification and propagation of coagulation cascade

Exact source: R-HSA-9769743

Members (18):
ANO6 F10 F11 F2 F5 F8 F9 GP1BA GP1BB GP5 GP9 PROC PROS1 SERPINA5 SERPINC1 SERPIND1 SERPINE2 VWF
